Transcription factor: DLX1 (distal-less homeobox 1)
Species: Homo sapiens
Database: ChEA3 tissue library, urinary
Content: genes co-expressed with the factor in samples of this tissue

Co-expressed genes (300):
POLE3, TCOF1, ZWINT, RAET1K, EN2, CDC45, C9orf40, ENTR1, DCLRE1B, TRIP13, NKRF, POU4F1, CTPS1, RAD54L, WDR5, PARP1, RCC1, MYBL2, MRPL37, NUP188, EXO1, POLA2, HPRT1, LINC02693, RFC5,
CDCA7, DLX2, BORA, NKX2-5, RPA2, MCM6, LIN9, RAC3, DTL, NEUROG2, MTFR2, CHAF1A, SP9, PRDM13, BIRC5, PRC1, CCT3, CDC25A, HOXD13, ATAD3A, NAA10, GATA4, VGLL2, ORC1, ABCF2,
PLK1, MCM4, ZMYND19, MCM7, EME1, RNF40, GEMIN4, RFC2, PUSL1, NKX3-2, SSRP1, UBE2O, NOC2L, FEN1, GINS2, RRM1, UHRF1, MCM2, NOP2, SLC35F1, CKAP2, REXO4, DEPDC1, PA2G4, ESPL1,
YARS1, CDC7, RUMY4, MRTO4, TAF5L, SLAIN1, BYSL, DHFR, DNMT1, LBX1, EIF3I, TIMM8A, RPF2, SMOC1, NCAPD3, FARSB, LAS1L, AURKB, IRAK1, PRMT5, LHX2, TRIM9, CDCA5, POLR3H, WDR77,
KIF4A, PRPF4, CRYGD, HROB, NPAS1, SF3A3, INTS7, USP39, TAF5, GBX1, NDC1, CCT7, PCGF6, TIMELESS, TIPIN, WNT10B, FOXG1, CDT1, THOP1, PAX6, MYBBP1A, PDXP, DPYSL5, KATNB1, BLM,
WRAP73, RUVBL2, PPAN, MCMBP, TARS1, CDKN2C, GTSE1, CAD, DPH2, MDC1, CCDC28A-AS1, DHX30, PAICS, FARSA, NCAPH, PDCD2, SENP3, ISL2, NUP133, TARS2, USP1, MAP6D1, PPA1, PPIH, POLD1,
NABP2, MCM10, ELOVL2, LBR, NOL11, SCML2, SETD1A, TSR1, ASF1B, TEDC2, BCOR, ZNF689, RNASEH2A, KCNB2, TRAIP, NCAPG, PPP1R8, FANCI, EFTUD2, MTHFD1, UBE2T, UBE2S, BRIX1, LTV1, KRI1,
ENTREP3, DSN1, NT5C3B, FBXO5, LMNB1, DASS-161H22.6, BCS1L, PAX3, PSMC3IP, TFAM, UCK2, IPO4, DLX4, UTP14A, TCP1, NUP205, PMPCA, NOLC1, PFAS, KATNA1, NCAPD2, DHX37, C1QBP, CCT5, PKMYT1,
B4GALT2, KMT5A, SNRNP40, PCMT1, INCENP, IGF2BP1, EIF3B, SLC6A15, POP7, STIP1, KPNB1, GRK6, CENPA, AARS2, COPS3, TROAP, ZNF887P, GTPBP3, NME1, CDCA3, TRAP1, NOP14, RACGAP1, RUMY2, XRCC6,
MAZ, WASF1, TXLNG, BUB3, FBL, TTK, SAAL1, CCT4, MCM5, DDIAS, WDR3, MAD2L1, POLD2, DARS2, RANGAP1, KHSRP, CHD1L, CDK4, SPRTN, EPRS1, RPS4X, DDX21, NPTX1, KIF11, ALYREF,
TWNK, ZNF602P, PPP5C, SCML1, SRM, ADAM11, CSTF2, MAP7D3, RPS2P55, CDK1, RANBP1, GTF3C5, DDX20, KPNA2, FTSJ3, PRRT4, KCNQ5, NPPC, AC004381.6, TOE1, ADISSP, SMC1A, UBR7, NCAPG2, NHP2,
CDK16, ARHGDIG, HASPIN, FZD9, SERBP1, YDJC, MCIDAS, LMNB2, CCDC86, PES1, RPS2P5, PM20D2, NUP85, CDCA8, TRAF2, NVL, DCTPP1, PSMB2, PKN3, HIRIP3, MMGT1, MCM3, CSE1L, PRCC, NPM1P9
